Organism: Homo sapiens
Source: Enrichr library Rummagene signatures
Set type: gene sets mined from supplementary tables of open-access papers
Resource: https://rummagene.com/

Labelled down (10):
COL4A5, FERMT1, C1QBP, MFHAS1, WDR27, ST14, FBLN2, PYM1, RECQL4, ADAM19

Gene list: PMC3145766-pone.0022856.s007.xlsx-Down-reg-overrep-bp-BINGO-Unnamed 139
Study: PMC3145766
